Organism: Gallus gallus
Source: Gene Ontology annotations
Aspect: cellular component
Evidence codes: IBA biological aspect of ancestor; IEA electronic annotation

Genes annotated directly (4):
- BLM: part of, IEA
- RMI1: part of, IBA; IEA
- RMI2: part of, IEA
- TOP3A (topoisomerase (DNA) III alpha): part of, IBA; IEA

GO term: RecQ family helicase-topoisomerase III complex
A complex containing a RecQ family helicase and a topoisomerase III homologue (a member of the topoisomerase type IA subfamily); may also include one or more additional proteins; conserved from E. coli to human.
Identifier: GO:0031422
Synonyms: RecQ helicase-Topo III complex
Parent terms: is a DNA helicase complex; part of chromosome
